Organism: Homo sapiens
Source: Enrichr library GWAS Catalog 2025
Set type: genes mapped to variants associated with a trait
Resource: https://www.ebi.ac.uk/gwas

Genes (30):
- AGPAT3 (1-acylglycerol-3-phosphate O-acyltransferase 3)
- ARG1 (arginase 1)
- BCAS3 (BCAS3 microtubule associated cell migration factor)
- C2 (complement C2)
- CARMIL1 (capping protein regulator and myosin 1 linker 1)
- CPS1 (carbamoyl-phosphate synthase 1)
- DAB2 (DAB adaptor protein 2)
- DCDC1 (doublecortin domain containing 1)
- GATM (glycine amidinotransferase)
- H1-1 (H1.1 linker histone, cluster member)
- HBB (hemoglobin subunit beta)
- HLA-B (major histocompatibility complex, class I, B)
- HLA-DRA (major histocompatibility complex, class II, DR alpha)
- NFATC1 (nuclear factor of activated T cells 1)
- OR11A1 (olfactory receptor family 11 subfamily A member 1)
- OR2B2 (olfactory receptor family 2 subfamily B member 2)
- PDILT (protein disulfide isomerase like, testis expressed)
- PIP5K1B (phosphatidylinositol-4-phosphate 5-kinase type 1 beta)
- PRKAG2 (protein kinase AMP-activated non-catalytic subunit gamma 2)
- RAI14 (retinoic acid induced 14)
- SHROOM3 (shroom family member 3)
- SLC22A2 (solute carrier family 22 member 2)
- SLC34A1 (solute carrier family 34 member 1)
- TPPP (tubulin polymerization promoting protein)
- TPRKB (TP53RK binding protein)
- TRIM27 (tripartite motif containing 27)
- TRIM31 (tripartite motif containing 31)
- UBE2Q2 (ubiquitin conjugating enzyme E2 Q2)
- UNCX (UNC homeobox)
- WDR72 (WD repeat domain 72)

Gene list: ESTIMATED GLOMERULAR FILTRATION RATE IN DIABETES
